# Penta-O-galloyl-β-D-glucose

Organism: Homo sapiens
Source: Probes & Drugs

Targets (27):
- PRKCB (protein kinase C beta): biochemical pActivity 5.4
- ENTPD1 (ectonucleoside triphosphate diphosphohydrolase 1): biochemical pActivity 5.81
- PRKCG (protein kinase C gamma): biochemical pActivity 5.4
- PRKCA (protein kinase C alpha): biochemical pActivity 5.4
- BACE1 (beta-secretase 1): biochemical pActivity 5.36
- F10 (coagulation factor X): biochemical pActivity 6.5
- PPO1: biochemical pActivity 7.7
- PRKCZ (protein kinase C zeta): biochemical pActivity 5.4
- CTSC (cathepsin C): biochemical pActivity 6.16
- NT5E (5'-nucleotidase ecto): biochemical pActivity 4.98
- PRKD1 (protein kinase D1): biochemical pActivity 5.4
- AMY1A (amylase alpha 1A): biochemical pActivity 5.6
- ANTXR2 (ANTXR cell adhesion molecule 2): biochemical pActivity 6.37
- PRKCI (protein kinase C iota): biochemical pActivity 5.4
- XK (X-linked Kx blood group antigen, Kell and VPS13A binding protein): biochemical pActivity 4.92
- KRAS (KRas proto-oncogene, GTPase): biochemical pActivity 5.8
- XDH (xanthine dehydrogenase): biochemical pActivity 5.5
- PPO2: biochemical pActivity 7.7
- PRKCH (protein kinase C eta): biochemical pActivity 5.4
- PPO4: biochemical pActivity 7.7
- F2 (coagulation factor II, thrombin): biochemical pActivity 6.96
- SQLE (squalene epoxidase): biochemical pActivity 6.33
- PRKCD (protein kinase C delta): biochemical pActivity 5.4
- PRKD3 (protein kinase D3): biochemical pActivity 5.4
- PRKCQ (protein kinase C theta): biochemical pActivity 5.4
- PPO3: biochemical pActivity 7.7
- PRKCE (protein kinase C epsilon): biochemical pActivity 5.4
